# neural plate development

Organism: Mus musculus
Source: miEAA, miRPathDB GO Biological process mature

microRNAs (1):
- mmu-miR-16-5p
